Organism: Mus musculus
Source: Mouse Genome Informatics, Mammalian Phenotype annotations of single-gene genotypes

Genes whose perturbation gives this phenotype (2):
- Abcb4 (ATP-binding cassette, sub-family B member 4): Abcb4<tm1Bor>/Abcb4<tm1Bor> PMID:25478810
- Serpinc1 (serine (or cysteine) peptidase inhibitor, clade C (antithrombin), member 1): Serpinc1<tm1Dwr>/Serpinc1<tm1Dwr> PMID:14592998

Phenotype: portal hypertension
elevation of blood pressure in the hepatic portal vein, often a result of cirrhosis or from obstruction of the portal vein
Identifier: MP:0003328
Parent terms: is a abnormal liver physiology; is a abnormal cardiovascular system physiology
